Organism: Homo sapiens
Source: Harmonizome dataset DepMap CRISPR Gene Dependency
Set type: cell line
Association: gene-cell line associations by sensitivity of cell line to gene knockdown
Measurement: relative cell proliferation

Genes (509):
PTPN9, DDIT4, TRAPPC12, RNF185, PTPRJ, MGRN1, DCUN1D4, ATAD3B, TTC36, DOCK10, SLC2A8, RHNO1, ATG101, CORT, WIPI2, PGAM5, C6orf136, CMTM3, NSFL1C, ANKK1, FANCG, SLC25A37, BABAM2, DNPEP, FICD,
RBM6, EGFL8, PPBP, FBRSL1, ATRN, NMB, MSS51, SPATA3, P2RX2, CKMT2, HTR3A, LPAR1, SEC23IP, RAB2A, PARP16, CD3G, ZNF443, TBC1D20, SEC14L5, SIRAL2, ATG12, LHB, MIEF1, TMEM187, CXCR5,
OR6F1, RASA4B, ZIC1, HLA-DOA, PPP1R13L, CDKN2D, TMEM174, ARFGAP2, PRF1, THEMIS2, ESPN, STAC2, TTC16, PPM1H, PDK1, TAP2, PRDX1, TLR1, STUB1, CYP21A2, TCF25, GPS2, INPP5K, PKN1, RAB39A,
NUDT8, FANCA, FDXACB1, ZNF791, VAPA, ACAT1, CCDC66, OSM, PRAMEF2, GPSM3, RAD18, DPP7, TNFRSF25, STOML2, RNF216, ZNF213, SLC41A2, EIPR1, ZNF543, CXCL17, RPRM, XYLB, H1-10, SLC25A46, IER2,
TSSK2, MTX2, MIDEAS, ZNF416, CDNF, ATG3, PSMB8, EVL, DHRS11, FANCL, RAB18, CACUL1, IFT20, GBGT1, GOSR1, HLA-DOB, PDZK1IP1, OR4K15, ATG9A, RUNDC1, HHIPL1, PAPPA2, TET1, TOP3B, TRPM1,
SCAND3, RGL3, H3C2, CD44, RBPMS2, ETV3L, S100A8, HSDL1, CYP1B1, OGFR, HS2ST1, RAB1A, PDIA3, CALR3, ATP5IF1, FAAP24, APCS, FZR1, GALNT10, CASP1, CCDC73, COG5, CHFR, TRIP12, FGFR1,
MAPK14, EPSTI1, TBC1D17, LYPD3, PAK2, GP1BB, BCAR1, SYCE2, TRIM40, RAD54L, ZBTB2, FANCE, AIP, PCK2, FNDC8, SGO2, MMP20, SFRP1, TMPRSS4, RNASEH2B, TSC1, MAN2C1, NSUN5, IREB2, RSU1,
PTGDR2, CEP57, VAMP5, SPATA18, TUSC2, TULP4, TRPM4, HLA-F, GNG11, VCAN, CTRC, CIP2A, H1-6, ARHGEF19, TRAPPC2L, C11orf86, HES2, FBXO4, NXPE2, OR2AT4, ARMH3, ADAMTSL4, CD3E, MICOS13, DDR1,
OR52E6, ARL1, QTRT1, CCNDBP1, FANCF, ZNF367, APOC3, ZBTB48, OR2J3, HELQ, SSNA1, SS18L1, PTGDS, ATAD3A, KCNA5, TJP1, LY86, MTRR, HCFC1R1, C14orf180, SH2D5, BCAR3, LEO1, GOLGA1, TMEM141,
BPI, CABP2, PLOD1, MCM9, SOWAHB, C1QTNF2, CKLF, LUC7L2, CD3D, BACE1, TPD52L2, PAPSS1, KCNN4, RNASEH2A, IQCE, BOD1L1, RAB8A, DYNC2I2, APBA3, KDSR, FAAP100, FREY1, SDC1, RBMXL2, CYB561D2,
DCTN1, ZFAT, ATG16L2, VAT1, CSK, C10orf105, VKORC1L1, STX10, QPCTL, C11orf65, FANCC, ATP6V1G2, PIK3IP1, TSC2, KRTAP19-5, DNTTIP1, EFCAB3, GSTZ1, RGS9BP, XRCC1, COMTD1, TCF23, OSBPL8, ARPC1A, LY6G5C,
IFI30, GNPDA2, STK11, NR6A1, NAGS, ACTR5, ITPKA, IL12A, EXTL3, CISD3, DNAJB1, LRRC26, SLC16A5, JTB, ADIRF, RPS6KB2, EXOC3L1, PEX10, RNASEH2C, SFTPD, OR2B6, PMVK, PCDH17, ZDHHC8, FBXO46,
WNT9B, ARL8B, PAGR1, SNX27, SLC25A25, FOXD3, CLCNKB, ASGR1, MAGEA6, NODAL, FAAP20, IFITM10, RAB35, MAP6D1, C19orf25, OR6N2, AACS, EME2, IDH3B, CNIH1, KNCN, TRAPPC13, NALF2, MYLK3, RAB37,
LMNA, SEC14L4, TMED4, TMEM14C, FCGR3A, GHITM, DCAF4L1, NUDT5, IFRD2, CRACD, PPP2R2A, REV1, UIMC1, ERP29, SEPTIN4, ZNF557, CCL3, CCL18, SERINC5, TRMT2A, SLC25A44, WHR1, GOLT1B, ELMO2, SOD3,
SLC45A4, RABAC1, HLA-DMA, SOX30, RIF1, HCN3, PLEKHN1, PRKD2, ZC3H10, ZNF205, POMC, TROAP, FANCM, FAAH, TMEM119, BZW1, GNAL, FTMT, TRMT1, ANKMY1, MYO1G, C3orf38, TRIP11, C11orf87, DMAC2,
NPVF, CIMIP7, ZNF10, MEOX1, POFUT4, UBE2F, PER1, KEAP1, TMED1, VDAC2, ARMC6, COG7, NME1, ASH2L, NAT9, PI4KB, RB1CC1, MUC1, DPEP1, WBP2, MRI1, RND1, RTN2, PXN, CAP2,
R3HCC1, GPIHBP1, IER5L, SNRPA, SSH1, TMA7, CLPX, CNFN, GPR176, RNF25, RGPD4, ZFR, DRC4, FBXO11, RASSF1, MAEA, LCE3E, ADCK5, GALP, CARD10, RAB33B, STK10, AMT, TNFRSF8, PDE4A,
KRTAP5-5, FBXO42, CNOT12, CBLN3, YIPF2, H2BW1, POM121, OR14I1, FBXL2, IMMT, TNXB, TNR, CENPX, LY6E, CLDN9, FXYD2, PALB2, WWP1, ZFYVE26, PPIF, LCMT1, ZNHIT1, B3GAT3, CFAP68, RNF212B,
TRIM26, ACVR1C, SACK1E, SMARCD1, CXCL6, VIM, SLC35B2, UGT1A8, CENPU, UBALD1, BCL9, HSPB2, KRTAP21-2, CWF19L1, CT47B1, FANCI, PIP5KL1, NUP210L, COG6, CADM1, CD2BP2, TCHP, PTDSS1, PDE12, LEMD2,
RWDD2B, DNAJC22, TPM3, OR1M1, ARHGEF7, UBE3C, MC1R, FRS2, ZFX, TSPAN17, H4C2, MMP8, EIF2AK3, DERL2, P2RX5, SMARCC1, BRCC3, RNF223, USB1, WFDC5, MMP10, LSMEM2, MME, MRPL40, CAVIN2,
CRYBB2, AURKAIP1, TGFBI, PAXIP1, ATG4B, GFM2, NBN, RCSD1, EXD1

Set: SUM1315MO2
Link: https://depmap.org/portal/cell_line/ACH-001389
